Gene list: retinal pigmented epithelium
Species: Danio rerio
Database: FishEnrichr library Phenotype GeneRIF
Set type: genes linked to the term through PubMed papers that mention both

Genes (9):
- cib2 (calcium and integrin binding family member 2)
- lama1 (laminin subunit alpha 1)
- mitfa (melanocyte inducing transcription factor a)
- mitfb (melanocyte inducing transcription factor b)
- otx1 (orthodenticle homeobox 1)
- otx2a (orthodenticle homeobox 2a)
- otx2b (orthodenticle homeobox 2b)
- rbp3 (retinol binding protein 3)
- vps11 (VPS11 core subunit of CORVET and HOPS complexes)
